# riboflavin synthase complex

Organism: Schizosaccharomyces pombe
Source: Gene Ontology annotations
Aspect: cellular component
Evidence codes: IEA electronic annotation

An flavoprotein that catalyzes the reaction the breakdown of dimethyl(ribityl)lumazine to form riboflavin and ribitylamino-amino-dihydroxypyrimidine.

Genes annotated directly (1):
- rib4 (6,7-dimethyl-8-ribityllumazine synthase): part of, IEA

Identifier: GO:0009349
Parent terms: is a transferase complex
